Regulator: Ppara (peroxisome proliferator activated receptor alpha)
Organism: Mus musculus
Source: RegNetwork

Targets (638):
Apoa5, mmu-miR-3087-5p, Pdzk1, Man2a1, Cpt1c, Prkag1, Mir28b, A330023F24Rik, Prmt1, mmu-miR-3080-3p, Atp2b1, mmu-miR-3077-5p, Htr2b, Chrm5, mmu-miR-100-5p, Mir6393, mmu-let-7c-2-3p, mmu-miR-19b-3p, Pdk4, Thoc6, Bcl7c, G6b, mmu-miR-466o-3p, Scd2, Cpt2,
Polr2h, Dnlz, Gm15760, Plppr1, Syt6, Scx, Odad1, Myt1l, mmu-miR-466b-5p, Ptprk, mmu-miR-31-3p, Slc7a7, mmu-miR-206-5p, Acy1, Slc23a3, Pipox, Psmb10, Arhgap4, Fem1c, Spry4, Sigmar1, Acsl6, Mir190a, Hcfc1r1, Hsdl2,
mmu-miR-3084-5p, Chtop, Lrrc52, Ptger3, Uroc1, Lpl, mmu-miR-3102-5p, Tent5a, Nol4l, Ckmt1, Mir3062, Rasgrp2, mmu-miR-708-3p, Dhdds, mmu-miR-328-3p, mmu-miR-551b-3p, Nsdhl, A930004D18Rik, Ushbp1, Cyp4a10, mmu-miR-1929-3p, Fam131a, Phf13, Txnl4b, mmu-miR-190a-3p,
Cebpb, Lif, Mir6420, mmu-miR-18b-3p, Slc26a9, Hoxc13, Plcz1, Spa17, Upk3b, Syne1, Ank1, Cap1, mmu-miR-96-3p, Apoa2, Thrb, Hdac7, Jph1, Scarb2, Lonp2, Adipor1, mmu-miR-19b-2-5p, Mir5126, mmu-miR-876-3p, Myt1, Mir6382,
Lipe, Sms, Apoc3, Mir328, Stpg2, Snap25, E230016K23Rik, Rps6kb2, mmu-miR-3093-3p, Amacr, Dnd1, Rhbdl1, Trpc5, 1700052K11Rik, Rilp, Ppara, Ppp2r5a, Adipor2, mmu-miR-490-3p, Cyp8b1, Ccnt1, Ssrp1, 4933405L10Rik, mmu-let-7a-1-3p, Hoxd11,
Nr2f1os, Ssbp3, Igip, Trdn, Snora28, Tmem40, mmu-miR-497-5p, Agpat1, Ank, Mttp, Mir687, Gm11190, Zfp696, mmu-miR-467c-5p, Cpt1a, Acadm, mmu-miR-3077-3p, mmu-miR-122-5p, Cul9, Mir759, mmu-let-7a-5p, mmu-miR-3062-5p, Gdpd2, Teshl, B3gat3,
Trim38, Pak3, Paxbp1, Rgl2, Pianp, Myh10, Pard6a, mmu-miR-466b-3p, Lncbate10, Fbxo30, Zmat2, Hoxa2, Mir3473b, mmu-let-7d-3p, mmu-miR-137-5p, Tfcp2l1, mmu-miR-669a-3-3p, Gpr39, Adgrd1, S100a1, Tpt1, Sp2, Serping1, mmu-miR-137-3p, mmu-miR-684,
Mir1902, Greb1, Brsk1, Polr3gl, mmu-miR-467b-3p, Limk2, Dennd1b, Mir6395, Gpr180, Plcxd3, Ifih1, Psma2, AY512931, Mir5709, Krt27, Mmp11, Sack1f, Gna13, BC028528, Mrpl18, mmu-miR-384-3p, Pan2, C4b, Arhgap15os, mmu-miR-196a-5p,
Cited2, Rarg, mmu-miR-133b-3p, Meox2, mmu-miR-183-3p, mmu-miR-20b-5p, Acsbg1, Pltp, Nup188, Osgep, mmu-miR-3080-5p, mmu-miR-122-3p, Sfrp1, Mir6364, Camkk1, Slc14a1, Hilpda, mmu-miR-208b-3p, Cd247, mmu-miR-497-3p, mmu-miR-466c-3p, Ptch2, mmu-miR-208b-5p, Slc27a4, mmu-miR-338-3p,
Swi5, mmu-miR-1964-3p, Tcf23, Kif16b, Ppil6, mmu-miR-107-3p, Vps16, mmu-miR-1894-3p, Cacnb1, Mir3085, Zp4-ps, Zic1, Rbm47, Grip1, Mir6379, Espn, Hnrnph3, mmu-miR-92a-3p, mmu-miR-3088-3p, mmu-miR-3102-5p.2-5p, mmu-miR-3471, mmu-miR-3062-3p, mmu-miR-708-5p, mmu-miR-99a-3p, Phlpp2,
Cyp4a29, Grk1, mmu-miR-106a-3p, Scarb1, Acsl1, Ucp3, mmu-miR-24-3p, Ccnt2, Ugt1a2, mmu-miR-466f-5p, mmu-miR-467a-3p, Pigm, Mir1899, Igsf9b, Cpt1b, mmu-miR-190a-5p, Dcaf11, Usp2, Spib, Oxr1, Acox2, mmu-miR-18b-5p, Apoa1, mmu-miR-680, Mir208b,
Acaa1b, mmu-miR-99a-5p, mmu-miR-467c-3p, Ing4, mmu-miR-669a-5p, Mir2136, Lrfn5, Rorb, Mir6238, Cngb1, Scd4, Sec24a, D630024D03Rik, Brd2, Gm16793, 1700120K04Rik, Lepr, Gm13490, Zfp511, Scrt2, mmu-miR-195a-3p, Nog, Mir6236, Hmgcs2, mmu-miR-208a-5p,
Sel1l3, mmu-miR-186-3p, Scn2a, Gsx2, Rab1b, BC024479, mmu-miR-208a-3p, Dbi, Gpn2, Glb1l, Cd36, mmu-let-7f-5p, mmu-miR-3083-3p, Smim41, Mir497, mmu-miR-20b-3p, Kif13a, Kcnh4, Gata6, Cntn4, Rxra, Etfdh, Cnppd1, Myh13, mmu-miR-466c-5p,
Cyp7a1, Cat, Mir6401, Slc22a1, Snora31, Slc27a1, BC051537, Prdm13, Neurog2, Mir721, Nell1, Lrrtm1, Mir130c, Cyp4a30b, Irf3, Aga, Eif5, mmu-miR-467b-5p, Abcc2, Mir5116, Acp4, Rell2, Acot2, Me1, Scd1,
mmu-miR-107-5p, mmu-miR-100-3p, mmu-miR-1964-5p, mmu-miR-384-5p, Cyp4a14, Tmem28, Nrap, Med1, Mir6378, Gm15417, Gclm, Serpinf1, Pth1r, Fasl, Stmn2, mmu-miR-872-5p, Ldb3, Angptl8, mmu-miR-3572-3p, Nkx2-2os, 4933429O19Rik, mmu-miR-3102-3p, Cpeb3, Acsl5, Or52e5,
mmu-miR-3084-3p, Hic2, mmu-miR-3088-5p, mmu-miR-490-5p, Cracr2b, Cyb561a3, Wfdc1, Olig3, Zfp219, Rasl10a, Spock2, Cnmd, Mir6363, mmu-let-7c-1-3p, mmu-miR-133b-5p, Ucp1, mmu-miR-876-5p, Rmnd5a, Cyp4a31, Mir1191, mmu-miR-3085-5p, mmu-miR-30e-3p, mmu-miR-872-3p, Fabp1, mmu-miR-106a-5p,
Zfp512, Samd4b, Mir1187, Mir1892, Htra3, 3110082J24Rik, Srgap2, Ydjc, mmu-miR-363-3p, Gm9054, Epb41, Gata4, Bcl3, Mfng, Itm2b, Mpst, Ubr7, Stac3, Fads2, Ptgs2os, Tektl1, mmu-miR-195a-5p, Dll4, Rxfp2, Chst8,
mmu-miR-493-3p, Mir5124b, Mir3470b, mmu-let-7f-1-3p, mmu-miR-297a-5p, Mir6404, Jmjd7, Rtl4, Abcf3, C630043F03Rik, Ccm2, Mir6384, Apob, Aurkaip1, Rmi1, Supt16, Rabep1, mmu-miR-182-3p, Hsd11b1, Sirt1, Zbtb8os, Asb8, Adamts7, Acadvl, Aspa,
mmu-miR-196a-1-3p, mmu-miR-182-5p, Itprip, Nfkb1, mmu-miR-3572-5p, Cyp4a12a, Xpo4, Evx2, Nox1, Tssk3, Sox13, Acox1, Pfdn6, mmu-miR-466f-3p, Tmem95, Pcmt1, Rps6ka6, 1700016L04Rik, Mir3083, mmu-miR-466o-5p, mmu-miR-3102-3p.2-3p, mmu-miR-9-5p, Zmat5, Dhrs4, Mir343,
Tnk2os, mmu-miR-9-3p, Ackr1, Cycs, Acsbg2, Catsperz, Prpf8, 1110065P20Rik, Rtn2, Gprc5c, Trim46, mmu-miR-483-5p, Gpam, Chrnb1, Lmo2, Mir196a-1, mmu-miR-3087-3p, mmu-miR-96-5p, Rps25, H2-Eb1, Chd8, Slc26a6, Lenep, LOC622124, Phldb2,
mmu-let-7d-5p, Tbl1x, Nr1h3, Plppr4, Gata1, mmu-miR-31-5p, Mir6391, Hnrnpll, Myo18a, Cideb, Mdk, Lpar5, Ccdc125, Rbpms, Mapre3, Btf3l4, Atpaf1, Arhgap30, Ddit3, Krt1, Masp2, Mir5120, Scp2, Mir186, Fndc8,
Dnajc4, Ccdc12, Snrpd2, Nos3, Hacd4, Mir2139, mmu-miR-483-3p, Ehhadh, Vegfa, Efhd2, Mir6355, Ewsr1, Esrra, Mmp3, Mir6352, Syap1, Morc2a, Mir3966, mmu-let-7b-5p, mmu-miR-338-5p, Or2w6, Pank4, Mir208a, 2810013P06Rik, Ccdc134,
Cyp4a12b, Gabarapl2, Cyp4a32, U2af1l4, Tnfrsf11b, mmu-miR-186-5p, Awat1, Kctd11, Zswim7, Spag7, Plec, Acsl4, Aloxe3, Mir6369, Tspyl5, Klf5, Gk, mmu-miR-328-5p, Tmem250, Lman1l, Khsrp, Nfkbia, Ctif, Angptl4, Slc6a14,
Ppil3, Sugct, Aip, mmu-miR-1894-5p, Dnajc14, Elf5, Acsl3, Slc25a4, Acox3, Mecr, Spns2, Pign, Kncn, Akap1, mmu-miR-669d-5p, Awat2, Elp2, Mir6240, Utp15, Ezh2, Mir195a, mmu-let-7b-3p, Scd3, mmu-miR-1929-5p, mmu-let-7c-5p,
mmu-miR-30e-5p, Tcf12, Mir467g, mmu-miR-183-5p, Slc66a1, Sh2d3c, Slc35h1, mmu-miR-669a-3p, Ntsr1, Rragd, mmu-miR-3093-5p, mmu-miR-551b-5p, Dlx1as, Cnr1, mmu-miR-363-5p, mmu-miR-3085-3p, Hes5, Lgals12, Mir451b, Acaa1a, Rdh19, mmu-miR-467a-5p, Mir6376, Nhsl2, Garin5a,
Mir6390, mmu-miR-3083-5p, Mir5118, Hsp90ab1, mmu-miR-669d-2-3p, Pkp4, Tbc1d22a, mmu-miR-1186a, mmu-miR-493-5p, Mal2, mmu-miR-92a-2-5p, Gata3, Pde9a
